Gene set: 11973655-Table2b
Species: Homo sapiens
Database: Harmonizome dataset GeneSigDB Published Gene Signatures
Study: PMID:11973655
Link: http://genesigdb.org/genesigdb/signaturedetail.jsp?signatureId=11973655-Table2b
Set type: PubMedID
Association: gene-PubMedID associations by PubMedID of publication reporting gene signature
Measurement: association by data aggregation

Genes (26):
RHOB, LRPAP1, PLG, AOX1, MT3, HABP2, IGFBP3, A2M, DCN, HLA-DQB1, BTG2, KLF6, FCGRT, BHMT, TIMP1, KLF10, HBA1, IGHM, IFITM1, NR0B2, CDKN1A, IGFBP4, MX1, EGR1, UGP2,
MTHFD1
